L-hydroxyproline transmembrane transporter activity
Homo sapiens, Gene Ontology annotations

Enables the transfer of L-hydroxyproline from one side of a membrane to the other.

Identifier: GO:0034590
Parent terms: is a L-amino acid transmembrane transporter activity; is a modified amino acid transmembrane transporter activity
Aspect: molecular function
Evidence codes: IDA direct assay

Genes annotated directly (1):
- SLC1A4 (solute carrier family 1 member 4): enables, IDA PMID:14502423
